GO term: 18S rRNA (adenine(1779)-N(6)/adenine(1780)-N(6))-dimethyltransferase activity
Species: Saccharomyces cerevisiae S288C
Database: Gene Ontology annotations
Description: Catalysis of the reaction: 4 S-adenosyl-L-methionine + adenine(1779)/adenine(1780) in 18S rRNA = 4 S-adenosyl-L-homocysteine + N(6)-dimethyladenine(1779)/N(6)-dimethyladenine(1780) in 18S rRNA.
Identifier: GO:0052909
Parent terms: is a rRNA (adenine-N6,N6-)-dimethyltransferase activity
Aspect: molecular function
Evidence codes: IEA electronic annotation

Genes annotated directly (1):
- DIM1 (putative dimethyladenosine transferase): enables, IEA
